GO term: RNA polymerase II transcription repressor complex
Species: Arabidopsis thaliana
Database: Gene Ontology annotations
Description: A protein complex, located in the nucleus, that possesses activity that prevents or downregulates transcription from a RNA polymerase II promoter.
Identifier: GO:0090571
Parent terms: is a transcription repressor complex; is a nuclear protein-containing complex
Child terms with annotated genes: DRM complex (15)
Aspect: cellular component
Evidence codes: IBA biological aspect of ancestor; IPI physical interaction

Genes annotated directly (3):
- AHBP-1B (bZIP transcription factor family protein): part of, IPI PMID:19915088; IBA
- OBF5 (OCS-element binding factor 5): part of, IBA
- TGA6 (TGACG motif-binding factor 6): part of, IBA

Further genes annotated to more specific terms (15):
- E2F1 (E2F transcription factor 1)
- ALY2 (ALWAYS EARLY 2)
- ALY3 (DNA binding protein)
- ALY1 (protein ALWAYS EARLY 1)
- AT1G04930 (hydroxyproline-rich glycoprotein family protein)
- AT2G32840 (proline-rich family protein)
- ATE2F2 (winged-helix DNA-binding transcription factor family protein)
- RBR1 (retinoblastoma-related 1)
- PC-MYB1 (Homeodomain-like protein)
- MYB3R-3 (myb domain protein 3r-3)
- DPB (Transcription factor DP)
- AT2G45250 (integral membrane hemolysin-III-like protein)
- DPA (Transcription factor DP)
- AT2G40630 (Uncharacterized conserved protein (UCP030365))
- MSI1 (Transducin/WD40 repeat-like superfamily protein)
